Organism: Homo sapiens
Source: miEAA, NPInter mature

microRNAs (9):
hsa-miR-135b-5p hsa-miR-185-3p hsa-miR-34a-3p hsa-miR-34c-5p hsa-miR-4306 hsa-miR-449a hsa-miR-449b-3p hsa-miR-4500 hsa-miR-4644

microRNA set: SNORD3D
